Organism: Sus scrofa
Source: Gene Ontology annotations
Aspect: biological process
Evidence codes: IBA biological aspect of ancestor; IEA electronic annotation

Genes annotated directly (1):
- FFAR1: involved in, IBA

Genes annotated directly: involved in, IEA (5):
- OR51E2
- PDK4 (pyruvate dehydrogenase kinase 4)
- PDK3 (pyruvate dehydrogenase kinase 3)
- KCNK4 (potassium two pore domain channel subfamily K member 4)
- NR1H4 (nuclear receptor subfamily 1 group H member 4)

Further genes annotated to more specific terms (1):
KCNK10

GO term: cellular response to fatty acid
Any process that results in a change in state or activity of a cell (in terms of movement, secretion, enzyme production, gene expression, etc.) as a result of a fatty acid stimulus.
Identifier: GO:0071398
Parent terms: is a response to fatty acid; is a cellular response to lipid; is a cellular response to oxygen-containing compound
Child terms with annotated genes: cellular response to arachidonate (2)
